NS1 Mediated Effects on Host Pathways
Homo sapiens, miEAA, miRPathDB Reactome mature

microRNAs (21):
- hsa-miR-1203
- hsa-miR-125b-5p
- hsa-miR-15b-5p
- hsa-miR-16-5p
- hsa-miR-181b-5p
- hsa-miR-30a-3p
- hsa-miR-3161
- hsa-miR-34a-3p
- hsa-miR-3684
- hsa-miR-376a-2-5p
- hsa-miR-423-3p
- hsa-miR-4312
- hsa-miR-4475
- hsa-miR-5007-5p
- hsa-miR-615-3p
- hsa-miR-635
- hsa-miR-6508-5p
- hsa-miR-652-3p
- hsa-miR-6847-5p
- hsa-miR-8067
- hsa-miR-92a-3p
